Gene list: pale WBPhenotype:0001261
Species: Caenorhabditis elegans
Database: WormEnrichr library Phenotypes WormBase 2018
Set type: genes associated with a phenotype

Genes (45):
- abtm-1 (ABC transmembrane type-1 domain-containing protein;Iron-sulfur clusters transporter ABCB7, mitochondrial)
- acy-2 (adenylate cyclase)
- C15C8.4 (Alpha-2-macroglobulin RAP C-terminal domain-containing protein)
- can-1
- cdc-5L (Cell division cycle 5-like protein)
- chat-1 (CDC50 family protein chat-1)
- cogc-1 (Conserved oligomeric Golgi complex subunit 1)
- col-101 (Nematode cuticle collagen N-terminal domain-containing protein)
- drl-1 (Protein drl-1)
- eat-16 (RGS domain-containing protein;Regulator of G-protein signaling 7)
- elo-2 (Long chain fatty acid elongase 2)
- elo-3 (Putative fatty acid elongase 3)
- eps-8 (SAM domain-containing protein;SH3 domain-containing protein)
- ept-1 (EthanolaminePhosphoTransferase 1 homolog)
- exc-3
- exc-4 (Chloride intracellular channel exc-4)
- exc-6 (Excretory canal abnormal protein 6)
- exc-7 (RRM domain-containing protein)
- F25H2.4 (MPN domain-containing protein)
- fat-6 (Delta(9)-fatty-acid desaturase fat-6)
- flr-1 (amiloride-sensitive sodium channel family protein)
- frh-1 (Frataxin, mitochondrial)
- gspd-1 (Glucose-6-phosphate 1-dehydrogenase)
- H41C03.1 (CRAL-TRIO domain-containing protein)
- inx-16 (Innexin-16)
- lpd-2 (LiPid Depleted)
- mogs-1 (Mannosyl-oligosaccharide glucosidase)
- nhr-80 (Nuclear hormone receptor family member nhr-80)
- nspg-3 (DUF19 domain-containing protein)
- ocrl-1 (Rho-GAP domain-containing protein)
- rab-10 (Ras-related protein Rab-10)
- rab-11.2 (Ras-related protein Rab-25)
- rbm-25 (PWI domain-containing protein;RRM domain-containing protein)
- rege-1 (Endoribonuclease rege-1)
- rsbp-1 (Abi_C domain-containing protein)
- sbp-1 (Processed sterol regulatory element binding protein sbp-1)
- sptl-1 (Serine palmitoyltransferase 1)
- tat-1 (Phospholipid-transporting ATPase tat-1)
- toc-1 (similar to Transporter Of divalent Cations)
- tofu-5 (Twenty One u-rna (21U-RNA) biogenesis Fouled Up)
- tomm-40 (Mitochondrial import receptor subunit TOM40 homolog)
- tpp-2 (Tripeptidyl-peptidase 2)
- unc-120 (Serum response factor homolog)
- vps-28 (Vacuolar protein sorting-associated protein 28 homolog)
- wdr-23 (DDB1- and CUL4-associated factor 11 homolog)
